Organism: Homo sapiens
Source: Enrichr library Orphanet Augmented 2021
Set type: genes associated with a disease
Resource: http://www.orphadata.org/

Genes (101):
ECPAS, MTOR, AKAP11, ARHGEF12, PRKDC, MAP4, ANKRD17, DOCK7, EP400, TTC3, RANBP2, ZNF609, BLTP2, TP53BP1, TRIO, HERC2, IPO9, SPTBN1, CLASP1, ALS2, LARP1, AFF4, CLSTN1, SPAG9, MPRIP,
WNK1, ZFYVE9, MDN1, NUMA1, YEATS2, CSPG4P11, ZMYM4, TRRAP, ARHGAP21, QSER1, PRRC2B, CLTC, DCTN1, CAMSAP2, SPTAN1, PTPN11, DLG5, ACACA, CAMSAP1, GBF1, TNRC6A, USP22, KLC1, ICE1, DYNC1LI2,
ATP2A2, USP9X, GTF3C1, HDLBP, HECTD1, GTF2I, CHD8, DYNC1H1, ARHGAP35, GCN1, PLXNA1, CKAP5, NF1, UBR4, CHD4, MACF1, HUWE1, MYH10, URB1, BAZ1B, AGAP1, TCAF1, MICAL3, TNPO2, POLR1A,
PRPF8, RALGAPB, MTCL2, PKD1, MRTFB, SMG6, DST, CHD6, CAPRIN1, TASOR2, EMC1, SPECC1L, CDC42BPB, ATRN, UBR5, GOLGA3, MEGF8, DYNC2H1, MIB1, TAOK1, YLPM1, MTCL1, ERC1, ABL1, ALMS1,
KIF1B

Gene set: Autosomal dominant Charcot-Marie-Tooth disease type 2O ORPHA:284232
